GO term: negative regulation of release of cytochrome c from mitochondria
Species: Mus musculus
Database: Gene Ontology annotations
Description: Any process that decreases the rate, frequency or extent of release of cytochrome c from mitochondria, the process in which cytochrome c is enabled to move from the mitochondrial intermembrane space into the cytosol, which is an early step in apoptosis and leads to caspase activation.
Identifier: GO:0090201
Parent terms: is a negative regulation of organelle organization; is a regulation of release of cytochrome c from mitochondria; is a negative regulation of apoptotic signaling pathway
Regulates: negatively regulates release of cytochrome c from mitochondria
Aspect: biological process
Evidence codes: IBA biological aspect of ancestor; IDA direct assay; IEA electronic annotation; IMP mutant phenotype; ISO sequence orthology; ISS sequence or structural similarity

Genes annotated directly (7):
- Akt1 (Akt serine/threonine kinase 1): involved in, IDA PMID:18977203
- Higd1a (HIG1 domain family, member 1A): acts upstream of or within, IDA PMID:21856340
- Igf1 (insulin-like growth factor 1): involved in, IDA PMID:18977203
- Lmna (lamin A): acts upstream of or within, IMP PMID:21151901
- Nol3 (nucleolar protein 3 (apoptosis repressor with CARD domain)): involved in, ISS; IBA; ISO; IEA
- Opa1 (OPA1, mitochondrial dynamin like GTPase): involved in, IMP (has participant Parl; happens during negative regulation of intrinsic apoptotic signaling pathway) PMID:16839884; IEA; ISO
- Parl (presenilin associated, rhomboid-like): involved in, IMP (has participant Opa1; happens during negative regulation of intrinsic apoptotic signaling pathway) PMID:16839884

Genes annotated directly: involved in, IEA; ISO (6):
- Fxn (frataxin)
- Gpx1 (glutathione peroxidase 1)
- Bak1 (BCL2-antagonist/killer 1)
- Hgf (hepatocyte growth factor)
- Ghitm (growth hormone inducible transmembrane protein)
- Prkn (parkin RBR E3 ubiquitin protein ligase)

Genes annotated directly: involved in, ISO (4):
Bcl2l1 Bcl2l2 Mfn2 Arrb2

Genes annotated directly: involved in, ISS; IEA; ISO (4):
Ppif, Prelid1, Psmd10, Triap1
